Compound: CYPROHEPTADINE
Species: Homo sapiens
Database: DSigDB
Evidence: approved drug, PubChem bioassay activity

Targets (24):
- ADRA1D (adrenoceptor alpha 1D): IC50 0.107 uM
- ADRA2A (adrenoceptor alpha 2A): IC50 0.283 uM
- ADRA2B (adrenoceptor alpha 2B): IC50 0.038 uM
- ADRA2C (adrenoceptor alpha 2C): IC50 1.275 uM
- AR (androgen receptor): AR Potency (uM) 21.9584 uM
- CHRM1 (cholinergic receptor muscarinic 1): IC50 0.016 uM
- CHRM2 (cholinergic receptor muscarinic 2): IC50 0.035 uM
- CHRM3 (cholinergic receptor muscarinic 3): IC50 0.046 uM
- CHRM4 (cholinergic receptor muscarinic 4): IC50 0.016 uM
- CHRM5 (cholinergic receptor muscarinic 5): IC50 0.00384 uM
- CYP2D6 (cytochrome P450 family 2 subfamily D member 6 (gene/pseudogene)): Potency 2.5119 uM; Potency 3.9811 uM; Potency 12.5893 uM
- DRD1 (dopamine receptor D1): IC50 0.158 uM; Potency 1.9953 uM
- DRD2 (dopamine receptor D2): IC50 0.164 uM
- DRD3 (dopamine receptor D3): IC50 0.048 uM
- HRH1 (histamine receptor H1): IC50 0.0037 uM; Kd 5.4 uM
- HRH2 (histamine receptor H2): IC50 0.198 uM
- HTR2A (5-hydroxytryptamine receptor 2A): IC50 0.000973 uM
- HTR2B (5-hydroxytryptamine receptor 2B): IC50 0.00944 uM
- HTR2C (5-hydroxytryptamine receptor 2C): IC50 0.00244 uM
- HTR6 (5-hydroxytryptamine receptor 6): IC50 0.281 uM
- HTR7 (5-hydroxytryptamine receptor 7)
- KCNH2 (potassium voltage-gated channel subfamily H member 2): IC50 17.0491 uM
- SLC6A2 (solute carrier family 6 member 2): IC50 0.564 uM
- TDP1 (tyrosyl-DNA phosphodiesterase 1): Potency 26.6086 uM; Potency 29.8554 uM
